Phenotype: decreased cellular SAICAR level
Species: Schizosaccharomyces pombe
Database: PomBase single-locus phenotype annotations
Description: A cell phenotype observed in the vegetative growth phase of the life cycle in which the amount of SAICAR measured in the cell is lower than normal.
Identifier: FYPO:0006968
Synonyms: decreased cellular SAICAR level during vegetative growth; reduced cellular SAICAR level
Parent terms: is a decreased level of substance in cell during vegetative growth

Genes whose perturbation gives this phenotype (1):
- cwh43 (glycosylceramide biosynthesis protein): cwh43-G753R (amino_acid_mutation, Not assayed or wild type, Other) PMID:30072439
